GOMF_CARGO_RECEPTOR_ACTIVITY
Mus musculus, MSigDB 2026.2.Mm, GO molecular function

cargo receptor activity

Exact source: GO:0038024

Members (84):
Abca1, Abca7, Ackr3, Ackr4, Amn, Amn1, Apobr, Asgr1, Atp5f1b, Cd163, Cd320, Cd36, Cd44, Cd6, Cnih1, Cnih2, Cnih3, Cnih4, Colec12, Cubn, Cxcl16, Dab2, Dmbt1, Endou, Enpp1,
Enpp2, Folr1, Folr2, Fpr2, Fpr3, Hmmr, Igf2r, Ildr1, Ilrun, Insr, Itgam, Itgb2, Ldlr, Lgals3bp, Lman1, Lrp1, Lrp10, Lrp1b, Lrp2, Lrp6, Lrp8, Lsr, Lyve1, M6pr, Marco,
Megf10, Megf11, Megf6, Mia2, Mia3, Mrc1, Msr1, Nbr1, Nostrin, Olr1, Prg4, Scara5, Scarb1, Scarb2, Scarf1, Scarf2, Scart1, Sdc1, Siglech, Sorl1, Sort1, Ssc4d, Ssc5d, Stab1, Stab2,
Stbd1, Surf4, Tex261, Tfr2, Tfrc, Timd2, Tm9sf4, Vldlr, Vtn
